Organism: Homo sapiens
Source: Harmonizome dataset HMDB Metabolites of Enzymes
Set type: metabolite
Association: protein-metabolite associations by manual literature curation
Measurement: association by literature curation

Genes (34):
- APOA1 (apolipoprotein A1)
- APOA4 (apolipoprotein A4)
- APOA5 (apolipoprotein A5)
- APOB (apolipoprotein B)
- APOC3 (apolipoprotein C3)
- APOE (apolipoprotein E)
- CD36 (CD36 molecule (CD36 blood group))
- CEL (carboxyl ester lipase)
- CES1 (carboxylesterase 1)
- CETP (cholesteryl ester transfer protein)
- CPT1A (carnitine palmitoyltransferase 1A)
- CPT1B (carnitine palmitoyltransferase 1B)
- CPT2 (carnitine palmitoyltransferase 2)
- DGAT1 (diacylglycerol O-acyltransferase 1)
- DGAT2 (diacylglycerol O-acyltransferase 2)
- LIPA (lipase A, lysosomal acid type)
- LIPC (lipase C, hepatic type)
- LIPE (lipase E, hormone sensitive type)
- LIPF (lipase F, gastric type)
- LIPG (lipase G, endothelial type)
- LPL (lipoprotein lipase)
- MGLL (monoglyceride lipase)
- MOGAT1 (monoacylglycerol O-acyltransferase 1)
- MOGAT2 (monoacylglycerol O-acyltransferase 2)
- MOGAT3 (monoacylglycerol O-acyltransferase 3)
- MTTP (microsomal triglyceride transfer protein)
- P4HB (prolyl 4-hydroxylase subunit beta)
- PLB1 (phospholipase B1)
- PNLIP (pancreatic lipase)
- PNLIPRP1 (pancreatic lipase related protein 1)
- PNLIPRP2 (pancreatic lipase related protein 2 (gene/pseudogene))
- PNPLA3 (patatin like domain 3, 1-acylglycerol-3-phosphate O-acyltransferase)
- PNPLA4 (patatin like domain 4, phospholipase and triacylglycerol lipase)
- SLC27A1 (solute carrier family 27 member 1)

Gene list: TG(16:1(9Z)/20:2n6/24:1(15Z))
Link: http://www.hmdb.ca/metabolites/HMDB48793
